# DES

Organism: Homo sapiens
Source: Harmonizome dataset NURSA Protein-Protein Interactions
Set type: interacting protein
Association: protein-protein associations by co-occurrence of proteins in complexes recovered using IP-MS
Measurement: protein complex by immuno-precipitation followed by mass spectrometry

desmin. This gene encodes a muscle-specific class III intermediate filament. Homopolymers of this protein form a stable intracytoplasmic filamentous network connecting myofibrils to each other and to the plasma membrane. Mutations in this gene are associated with desmin-related myopathy, a familial cardiac and skeletal myopathy (CSM), and with distal myopathies. [provided by RefSeq, Jul 2008] (NCBI Entrez Gene Database, 1674)

Genes (1):
PRPH

Link: http://www.ncbi.nlm.nih.gov/gene/1674
